abnormal hypothalamus secretion
Mus musculus (genes given as human orthologs), Harmonizome dataset MPO Gene-Phenotype Associations

altered ability of the hypothalamus to produce or release biologically active substances (Mammalian Phenotype Ontology, MP_0001752)

Link: http://www.informatics.jax.org/searches/Phat.cgi?id=MP:0001752
Set type: phenotype
Association: gene-phenotype associations from phenotyping studies of knockout mice
Measurement: association by various assays depending on phenotype

Genes (10):
FGF21 NOS1 HMX3 EBF2 CPE CACNA1B HMX2 GSX1 MAGEL2 STX1A
